MERRF Syndrome
Homo sapiens, Enrichr library DisGeNET

Set type: genes associated with a disease
Resource: https://www.disgenet.org

Genes (29):
- CARS2 (cysteinyl-tRNA synthetase 2, mitochondrial)
- HSPB1 (heat shock protein family B (small) member 1)
- HSPB2 (heat shock protein family B (small) member 2)
- HSPB3 (heat shock protein family B (small) member 3)
- IL1A (interleukin 1 alpha)
- IL1B (interleukin 1 beta)
- MMP1 (matrix metallopeptidase 1)
- MT-CO2 (mitochondrially encoded cytochrome c oxidase II)
- MT-ND5 (mitochondrially encoded NADH dehydrogenase 5)
- MT-TA (mitochondrially encoded tRNA alanine)
- MT-TF (mitochondrially encoded tRNA phenylalanine)
- MT-TH (mitochondrially encoded tRNA histidine)
- MT-TI (mitochondrially encoded tRNA isoleucine)
- MT-TK (mitochondrially encoded tRNA lysine)
- MT-TL1 (mitochondrially encoded tRNA leucine 1 (UUA/G))
- MT-TP (mitochondrially encoded tRNA proline)
- MT-TQ (mitochondrially encoded tRNA glutamine)
- MT-TS1 (mitochondrially encoded tRNA serine 1 (UCN))
- MT-TS2 (mitochondrially encoded tRNA serine 2 (AGU/C))
- NR4A2 (nuclear receptor subfamily 4 group A member 2)
- OPA1 (OPA1 mitochondrial dynamin like GTPase)
- POLG (DNA polymerase gamma, catalytic subunit)
- PRKCD (protein kinase C delta)
- PRPF6 (pre-mRNA processing factor 6)
- RARS2 (arginyl-tRNA synthetase 2, mitochondrial)
- SLC25A4 (solute carrier family 25 member 4)
- TK2 (thymidine kinase 2)
- TNFSF10 (TNF superfamily member 10)
- TRMU (tRNA mitochondrial 2-thiouridylase)
